GO term: vitamin A metabolic process
Species: Xenopus laevis
Database: Gene Ontology annotations
Description: The chemical reactions and pathways involving any of the vitamin A compounds, retinol, retinal (retinaldehyde) and retinoic acid, all of which are derivatives of beta-carotene.
Identifier: GO:0006776
Synonyms: vitamin A metabolism
Parent terms: is a retinoid metabolic process
Aspect: biological process
Evidence codes: IEA electronic annotation

Genes annotated directly (2):
- rbp1.L (retinol binding protein 1 L homeolog): acts upstream of or within, IEA
- rbp1.S (retinol binding protein 1 S homeolog): acts upstream of or within, IEA
